Organism: Canis lupus familiaris
Source: Gene Ontology annotations
Aspect: biological process
Evidence codes: IEA electronic annotation

Genes annotated directly (1):
- LAG3 (lymphocyte activating 3): involved in, IEA

GO term: plasmacytoid dendritic cell activation
A change in the morphology or behavior of a plasmacytoid dendritic cell resulting from exposure to an activating factor such as a cellular or soluble ligand.
Identifier: GO:0002270
Parent terms: is a leukocyte activation
